# MCTP1

Organism: Homo sapiens
Source: miEAA, NPInter precursor

microRNAs (3):
hsa-mir-181c, hsa-mir-181d, hsa-mir-216b
